# Myopathy nemaline 3

Organism: Homo sapiens
Source: miEAA, MNDR precursor

microRNAs (116):
- hsa-let-7a-1
- hsa-let-7b
- hsa-let-7c
- hsa-let-7d
- hsa-let-7e
- hsa-let-7f-1
- hsa-let-7g
- hsa-let-7i
- hsa-mir-100
- hsa-mir-103a-1
- hsa-mir-106a
- hsa-mir-106b
- hsa-mir-107
- hsa-mir-10b
- hsa-mir-125a
- hsa-mir-125b-1
- hsa-mir-126
- hsa-mir-127
- hsa-mir-128-1
- hsa-mir-128-2
- hsa-mir-130a
- hsa-mir-130b
- hsa-mir-132
- hsa-mir-134
- hsa-mir-139
- hsa-mir-140
- hsa-mir-143
- hsa-mir-145
- hsa-mir-146b
- hsa-mir-148a
- hsa-mir-148b
- hsa-mir-151a
- hsa-mir-152
- hsa-mir-154
- hsa-mir-155
- hsa-mir-17
- hsa-mir-181a-1
- hsa-mir-181b-1
- hsa-mir-181c
- hsa-mir-181d
- hsa-mir-186
- hsa-mir-187
- hsa-mir-188
- hsa-mir-18a
- hsa-mir-191
- hsa-mir-192
- hsa-mir-195
- hsa-mir-196a-1
- hsa-mir-196b
- hsa-mir-199b
- hsa-mir-19a
- hsa-mir-19b-1
- hsa-mir-20a
- hsa-mir-20b
- hsa-mir-210
- hsa-mir-214
- hsa-mir-221
- hsa-mir-222
- hsa-mir-223
- hsa-mir-224
- hsa-mir-24-1
- hsa-mir-25
- hsa-mir-26b
- hsa-mir-27a
- hsa-mir-27b
- hsa-mir-28
- hsa-mir-299
- hsa-mir-29b-1
- hsa-mir-29c
- hsa-mir-30a
- hsa-mir-30b
- hsa-mir-324
- hsa-mir-329-1
- hsa-mir-335
- hsa-mir-337
- hsa-mir-342
- hsa-mir-34a
- hsa-mir-361
- hsa-mir-362
- hsa-mir-363
- hsa-mir-369
- hsa-mir-376a-1
- hsa-mir-376c
- hsa-mir-377
- hsa-mir-379
- hsa-mir-381
- hsa-mir-382
- hsa-mir-409
- hsa-mir-410
- hsa-mir-423
- hsa-mir-424
- hsa-mir-432
- hsa-mir-433
- hsa-mir-452
- hsa-mir-455
- hsa-mir-483
- hsa-mir-485
- hsa-mir-487a
- hsa-mir-487b
- hsa-mir-489
- hsa-mir-491
- hsa-mir-493
- hsa-mir-494
- hsa-mir-495
- hsa-mir-497
- hsa-mir-501
- hsa-mir-502
- hsa-mir-503
- hsa-mir-510
- hsa-mir-539
- hsa-mir-542
- hsa-mir-7-1
- hsa-mir-93
- hsa-mir-98
- hsa-mir-99a
- hsa-mir-99b
